interleukin-28 receptor complex
Homo sapiens, miEAA, miRPathDB GO Cellular component mature

microRNAs (2):
hsa-miR-4534, hsa-miR-8082
